# HIC1 (HIC ZBTB transcriptional repressor 1)

Organism: Homo sapiens
Source: ChEA3, Enrichr query co-occurrence library
Content: the 300 genes that most often appear with the factor in gene lists submitted for enrichment analysis

Co-occurring genes (299):
EGR1, BHLHE40, PXDN, COL1A1, TINAGL1, DLEC1, COL5A1, FOS, JUN, EGR2, SOCS3, COL6A2, DDR2, COL4A2, FBN1, CXCL12, ETS1, CXCL10, PTP4A3, ATF3, THBS1, MMP2, LOXL2, GADD45B, CDKN1A,
NCOA3, JUNB, IGFBP4, COL3A1, PDGFRA, COL6A1, COL4A1, HHAT, COL1A2, SMIM29, AURKB, LOXL1, THBD, FN1, HOOK2, KLF4, TAGLN, IGFBP7, MRC2, EPAS1, CYP1B1, ID3, FOSB, IGFBP3, NR4A1,
PDGFRB, CD248, VIM, EGR3, TIMP3, EBF1, IER3, EMP1, LRRC32, AKAP12, DUSP6, SCARF2, GATD3, EMILIN1, NRP1, COL6A3, CCN2, CSF1, NID1, CCN1, DDIT4, BGN, LRIG1, TNS1, COL18A1,
GDF15, NFIX, FBLN2, SPARC, PRDM1, MYC, ADM, TGFBI, OSER1, INHBA, MAFF, IGFBP5, TBX2, FOXC1, SNAI1, PMEPA1, KLF2, HSPB1, SPHK1, NR2F1, ADAMTS1, DUSP5, COL5A2, ADAM19, S1PR3,
PRRX1, DUSP4, LPAR1, SOX9, ADGRA2, MYL9, VCAN, AEBP1, FOSL2, ADAMTS2, SERPINF1, CCND1, PDGFB, DUSP12, ID1, TGM2, ISLR, NES, NR4A2, PHLDA1, MAFB, LOX, FSCN1, CDH11, CCDC80,
MAF, SERPINE1, SPRY1, CELSR1, MCAM, TNC, ICAM1, COL16A1, SEMA7A, CEBPD, CEBPB, AHNAK, CD44, ADAM12, LTBP4, PCOLCE, ZEB2, SERPINE2, CCND2, FGFR1, SGK1, DHRS3, TNFAIP2, FOSL1, SERPINH1,
CCL2, NDRG1, LGALS1, TMEM119, C1QTNF1, VEGFA, CAV1, CREB3L1, PGF, DCN, AXL, RUNX1, MGP, CRISPLD2, PLAU, SYNPO, TGFB1I1, LSP1, MFAP4, CAVIN1, SULF2, SNAI2, VSIG2, FLT1, FOXC2,
PLK2, FSTL1, OLFML3, THY1, LAMA4, ZFP36L1, MMP14, ACTA2, MGLL, PXMP2, SERPINB8, RGS16, PKN1, UNC5B, CYP26B1, HLX, ANGPTL2, THBS2, TGFB2, LMNA, LIF, CYGB, BCL3, IGF2, DPYSL2,
NID2, LTBP3, PLPPR3, COL5A3, BTG2, PLAT, NR4A3, TGFB3, IFITM3, SMAD7, WNT5A, NOTCH3, DPYSL3, TNFAIP3, COL14A1, RCN3, FLI1, MRTFA, ID2, GAS1, CNTN1, PLPP3, LUM, SLC16A3, MEIS2,
VCAM1, COL15A1, CAVIN2, TBX3, NR2F2, HSPG2, HBEGF, IER5L, GEM, CHST2, FBLN5, PTGS2, EFEMP2, PLAUR, APOE, NELL2, MELTF, HTRA1, TWIST1, TGFBR3, PLEC, TCF7L2, FLNC, PLXND1, GADD45G,
CEBPA, TNXB, IER2, GRB10, RGCC, IRS2, IGFBP6, NFATC1, JAG1, CACNA1A, MXRA8, RUNX2, C1D, GAS7, SPRY4, TUBB6, ENG, GASK1B, GFPT2, PDLIM7, KCTD12, SORCS2, GLI2, G0S2, NUAK1,
POSTN, ZEB1, TWIST2, EDN1, MN1, SLIT1, ERRFI1, EFNB2, LTBP2, PDGFA, ZFP36, RHOB, GPR153, KLF6, AQP1, ANK1, ITGB3, BCL6, ELK3, DKK3, SPON2, EGFR, F2R, ANGPTL4
